palmoplantar keratosis
Homo sapiens, GenCC gene-disease validity submissions

Identifier: MONDO:0006590

Genes (2):
- KRT1 (keratin 1): strong (autosomal dominant, PanelApp Australia) PMID:7511022 PMID:11286630
- SLURP1 (secreted LY6/PLAUR domain containing 1): limited (autosomal dominant, Ambry Genetics)
